Organism: Homo sapiens
Source: ChEA3 tissue library, other lower GI
Content: genes co-expressed with the factor in samples of this tissue

Co-expressed genes (300):
NUP160, EIF4G2, ICE1, ELP1, TRIP12, MRTFB, COPB2, SCAF8, NUP205, DYRK1A, RBM12, KIDINS220, MSH6, ANKRD17, RYK, DHX9, SETD2, POGK, TASOR2, ZC3H11A, WDR11, TRAPPC11, SP1, ECPAS, CDK13,
CSDE1, ZFYVE9, TNKS, CLTC, RABEP1, NF1, NCBP1, LRP6, TOPBP1, XRCC5, GTF2I, PDS5A, ANAPC1, USP34, TP53BP1, NUP133, ZMYM4, RAB3GAP2, QSER1, AMER1, SP3, HECTD1, NR2C2, RAPGEF2, GPRASP1,
TPP2, ZNF318, FOXJ3, USP24, EPG5, CUL3, NSD1, CKAP5, STAG1, HIPK1, RALGAPB, TTC3, KLHDC10, EPC2, LRPPRC, ZBTB5, BICRAL, RASA1, SPG11, KDM1A, EIF4B, DNAJC13, WDR48, PIK3R4, TOP2B,
POLR1B, SOS1, CCDC6, LATS1, ASH1L, ZFP62, DIP2B, ZNF45, ZNF638, ATG2B, UBR5, UBR3, ATF7IP, SF3B1, SEC24B, PUM2, ARID2, GTF3C4, UBE4A, VWA8, FBXO38, ALS2, MED23, XPO4, PRKDC,
SPIN1, AQR, MEX3C, FAN1, MATR3, MCMBP, RELCH, CNOT1, WAC, AHCTF1, SMAD4, IPO5, ADGRA3, CDC23, MON2, CAND1, TENT2, ZMYND11, RCOR1, AGO1, MAP3K7, ZNF207, COPG2, CEP192, DDX47,
MED13, ZZZ3, RAB11FIP1P1, SPAG9, TRIM44, PDE8A, REPS1, HSPA8, UBR1, RANBP2, YEATS2, ZMYM2, MAP2K4, JAK1, ZSCAN26, POGZ, RFX7, OSBPL9, TARBP1, XPO7, PRR14L, ZNF12, GSPT1, ARFGEF1, PCF11,
PPP6R3, KDM6A, NUP98, ZFX, TET2, TAB2, SEPTIN2, DLG1, IPO8, COPB1, PSME4, KDM3A, INPP5F, AFF4, NHLRC2, TPR, DOP1A, RLIM, RARS2, NCKAP1, MARCHF6, TNKS2, EIF4G3, COG3, RNF38,
YLPM1, VPS54, PJA2, TCF12, KDM3B, MAPK1, KLHL12, MIA3, NPEPPS, SETX, GPBP1L1, KDM5B, MED14, ERCC6, CLASP1, FOCAD, BLTP1, POLA1, RHOBTB1, HEATR5B, ATE1, URI1, ARHGEF12, DARS2, RNF169,
ATF2, NFYA, CLASP2, TMEM131, NCOA2, SPRED1, SMARCA2, CANX, POLR2B, HUWE1, MIB1, UBE3A, AKAP11, ANKIB1, SMCHD1, GPRASP2, DICER1, BRAF, UBTD2, KLHL11, ATP2C1, KIAA0232, ADAR, HACD3, BMPR2,
ATMIN, WAPL, EXOC2, RPRD1A, SEC23IP, BIVM-ERCC5, BTBD1, OPA1, MKLN1, DMTF1, PPP4R3A, RPS6KC1, DHX15, INPP4A, PRKD3, MGA, ARHGEF9, CUL4A, BRWD3, KBTBD2, OGT, ZBTB40, FER, CEP95, ATR,
RFWD3, CACHD1, PGM3, DDX42, RGPD6, MDN1, ITGB1, ARHGAP21, IPO11, CAMSAP2, YTHDC2, RAB3GAP1, SNX13, MARCHF7, ANKRD50, WWC2, TCF20, DDHD1, DENND11, SIN3A, RALGAPA1, KANSL2, DOCK1, ZNF594, TASOR,
FBXL4, ATM, PIK3C3, HBP1, MAP3K1, GRSF1, COG5, ACACA, RPRD1B, PRKD1, VPS8, KCTD20, PCM1, UBR7, ITPR2, MARF1, MCFD2, PPP3CB, UTP25, CTNNB1, PLEKHA8, RAD21, PPP4R1, YWHAQ, MTMR1

Transcription factor: ADNP (activity dependent neuroprotector homeobox)
